GO Molecular Function 2018
Organism: Caenorhabditis elegans
Source: WormEnrichr
Each entry lists genes annotated to a Gene Ontology molecular function.

serine-type endopeptidase activity (GO:0004252): egl-3, bli-5, bli-4, kpc-1, rom-4, aex-5, rom-3
phosphatidylinositol-3,4,5-trisphosphate binding (GO:0005547): lst-4, akt-1, ced-12, akt-2, snx-1, cnt-1, par-2, sgk-1
endoribonuclease activity, producing 3'-phosphomonoesters (GO:0016892): tsen-54, alg-1, tsen-34, alg-2, tsen-2
aldehyde dehydrogenase (NAD) activity (GO:0004029): alh-9, alh-12, alh-2, alh-11, alh-1, alh-3
DNA-(apurinic or apyrimidinic site) lyase activity (GO:0003906): nth-1, rps-3, exo-3, apn-1, hmg-12
mitogen-activated protein kinase binding (GO:0051019): atf-7, mak-2, gck-1, fos-1, vhp-1
RNA polymerase II carboxy-terminal domain kinase activity (GO:0008353): xpd-1, gtf-2H1, cdk-12, cdk-7, xpb-1, cdk-9, gtf-2H3, gtf-2H4
SH3 domain binding (GO:0017124): unc-15, sli-1, ced-12, mig-10, ced-5, abi-1
phosphatidylinositol-4-phosphate binding (GO:0070273): Y47G6A.18, ipla-1, ced-12, unc-104, epg-6, atg-18, cert-1, cnt-1
phosphatidylinositol-3,5-bisphosphate binding (GO:0080025): hipr-1, Y18D10A.22, ced-12, epg-6, atg-18, tag-138, cup-5
transcription coactivator binding (GO:0001223): psa-3, crh-1, egl-44, wts-1, ceh-20
deoxyribonuclease activity (GO:0004536): lem-3, cps-6, nuc-1, crn-2, crn-4, rad-51
receptor tyrosine kinase binding (GO:0030971): shc-1, sli-1, lin-17, egl-20, cwn-1, dsh-1, mom-2, mlk-1
transforming growth factor beta receptor binding (GO:0005160): daf-4, unc-129, tig-3, tig-2, daf-7, sma-10, dbl-1
protein kinase activator activity (GO:0030295): strd-1, rplp-1, tap-1, wrm-1, daf-15, icp-1
peptide alpha-N-acetyltransferase activity (GO:0004596): Y38A10A.7, natc-2, natb-1, natc-1, hpo-29, F30F8.10, daf-31, cra-1
RNA 7-methylguanosine cap binding (GO:0000340): gex-2, dcs-1, ife-5, ife-4, ife-3, ife-2, ife-1
single-stranded DNA endodeoxyribonuclease activity (GO:0000014): com-1, mre-11, xpf-1, ercc-1, dna-2, rad-50
ATP-dependent 5'-3' DNA helicase activity (GO:0043141): xpd-1, Y116F11A.1, C11G6.2, pif-1, dna-2
protein kinase inhibitor activity (GO:0004860): F37A4.2, inx-19, egg-4, cdc-48.3, rei-1, dnj-7, nsy-4, rei-2
protein disulfide oxidoreductase activity (GO:0015035): png-1, ero-1, trx-1, trx-4, F56C11.3, dpy-11
procollagen-proline 4-dioxygenase activity (GO:0004656): dpy-18, Y43F8B.19, C14E2.4, phy-4, phy-3, phy-2
sodium:potassium-exchanging ATPase activity (GO:0005391): catp-1, catp-3, catp-2, nkb-1, nkb-2, nkb-3, eat-6, catp-4
GABA receptor activity (GO:0016917): lgc-34, gab-1, gbb-2, gbb-1, exp-1
stearoyl-CoA 9-desaturase activity (GO:0004768): fat-4, fat-3, fat-2, fat-7, fat-6, fat-5
poly(A) binding (GO:0008143): pab-2, sup-26, fox-1, pab-1, sut-2, exc-7
poly(U) RNA binding (GO:0008266): larp-1, pab-2, sup-26, fox-1, pab-1, pos-1, exc-7
polynucleotide adenylyltransferase activity (GO:0004652): pap-3, pap-2, pap-1, gld-3, gld-4, gld-2
JUN kinase binding (GO:0008432): unc-16, glh-3, glh-4, glh-1, glh-2
L-glutamate transmembrane transporter activity (GO:0005313): K02F3.2, eat-4, vglu-2, vglu-3, glt-1
cholesterol binding (GO:0015485): mec-2, chup-1, erl-1, nap-1, grd-2, obr-3
RNA polymerase II repressing transcription factor binding (GO:0001103): hda-1, lin-40, F10E7.11, ztf-17, T07F8.4, kgb-1
histone deacetylase activity (GO:0004407): hda-1, hda-2, hda-3, hda-4, hda-10, sin-3
protein serine/threonine kinase activator activity (GO:0043539): strd-1, wrm-1, Y71G12B.27, cks-1, icp-1
tRNA binding (GO:0000049): C35D10.12, nath-10, xpo-3, alkb-8, Y48C3A.18, eif-2A, nsun-2, tut-1
myosin binding (GO:0017022): unc-97, unc-87, unc-98, itr-1, ttn-1, unc-96, trak-1
ATP-dependent microtubule motor activity, minus-end-directed (GO:0008569): dhc-1, dhc-3, che-3, xbx-1, klp-15
GTPase binding (GO:0051020): lst-4, wsp-1, sec-12, vps-41, rilp-1, rin-1
RNA polymerase II core promoter sequence-specific DNA binding (GO:0000979): tlf-1, tbp-1, C18B2.4, mab-3, wbp-2
mitogen-activated protein kinase kinase kinase binding (GO:0031435): mkk-4, svh-2, shc-1, max-2, tap-1, rpm-1, sek-1, tpa-1
